Disease: nephronophthisis 9
Species: Mus musculus
Database: Alliance of Genome Resources disease annotations
Description: A nephronophthisis that has material basis in homozygous mutation in the NEK8 gene on chromosome 17q11.
Identifier: DOID:0111120
Synonyms: NPHP9
Parent terms: is a nephronophthisis
Evidence codes: IEA electronic annotation

Associated genes (1):
- Nek8 (NIMA (never in mitosis gene a)-related expressed kinase 8): implicated via orthology, IEA based on NEK8 (Hsa), Nek8 (Rno)
